Organism: Homo sapiens
Source: ChEA3 tissue library, upper GI
Content: genes co-expressed with the factor in samples of this tissue

Co-expressed genes (300):
SDR16C6P, RP11-38C17.1, CCNB3, TOMM22P5, RP4-800M22.1, RP11-91I11.1, RP11-324J13.1, EEF1B2P3, CNN2P9, RP11-140L24.3, CTB-134H23.2, SEPTIN12, LRRC8E, AAMP, SMARCE1P2, VWA1, AADACL3, GLI4, TMPRSS12, RPL35AP19, KRT8P15, ZNF473, GGT8P, MAGEE2, RPSAP14,
HMGN2, RP11-385D13.1, TUBB4AP1, ST13P10, SMC1A, NPFF, LIG1, PGPEP1L, GAPDHP72, OSCAR, TMEM100, RP11-674I16.2, CTD-2036J7.1, RP11-692N5.2, AIRE, SLBP, ATF1, RPL23AP96, ANP32BP1, CTC-260F20.3, IQSEC2, KLHL24, MAPK1IP1L, TRPC1, KIRREL2,
COLEC11, RP1-96H9.5, NHLRC1, RP11-747H12.5, ZNF43, AIPL1, AC118758.1, UBALD1, PIGU, RP11-423E7.1, SLC25A46, USP29, INPP1, MID1, CCDC71L, PRKAR1B, ZSCAN32, RP5-1118D24.2, GS1-111G14.1, RP11-23E10.4, GPR3, TM9SF1, PYCR2, AKR1E2, HMGN2P4,
GCNT1P1, RPS2P24, CROCCP5, TLK2P1, CTD-2651C21.3, SUPT20HL1, RPUSD1, VN1R85P, AP000797.1, HSP90AB4P, PTK7, IFNAR1, TMPO, PTP4A2P2, EIF4A2P2, GOLGA8N, DNAJC14, GMNN, TYRP1, MTND4P15, IZUMO2, RPL23P11, EXO1, TTLL3, AC005776.1,
LRTM3, NELFA, TUBB, AC015688.3, DZIP1, RP11-235E17.5, RP13-585F24.1, DHX57, FAM86B1, CLUHP3, RNF4, SLC6A11, SF3A2, RPL35P2, KIF14, ZKSCAN8P1, MIA, CTD-2086L14.1, HSP90AA1, RP11-331F4.4, RP11-706O15.8, EHD1, LY75, EEF1A1, MCTS2,
RPL7, ACTG1P21, AC254944.1, ELOVL3, CENPP, RP11-478C6.6, TMEM9, RP4-765C7.2, HERC5, RP1-121G13.3, ATP8A2P1, TRMU, SKA3, RPL7P49, RP11-242C24.2, EEF1GP8, THAP5, ZWINT, PIGW, DDX11, RP11-331G2.6, SMC2, RPL7AP34, GAL3ST1, CTD-2651B20.2,
SUN1, CDH12P2, HSPE1P27, WASHC4, MADCAM1, ZGRF1, RPS27P20, H4C3, RPS27P23, PATL1, EDA, ZBTB35, GPAT2, GFI1B, NDUFV1, ILKAP, ATAD2, CKAP2L, FABP5P2, TYMS, OR7E126P, SPRN, C1orf167, CGGBP1, EFEMP2,
HMGB1, SND1, AC016577.1, GLT8D2, KBTBD11-OT1, RP4-799P18.5, HMGXB3, PCDHA9, IARS2, FNTA, NPAP1P2, TM9SF4, LRRC56, KCTD3, MELK, AP000361.2, HNRNPA2B1, RPL7P47, RP11-170M17.2, MTHFD2, SIRT7, RPL32P33, RP11-270C12.3, RPL12P13, RPS18P9,
MTMR14, RP4-800G7.2, PLAAT4, LEMD3, PAGR1, ST20-MTHFS, CISH, ZNF304, RP11-326A19.5, GGT7, AXIN2, ASS1P2, TRIM32, DROSHA, FAM218A, CCNA2, SMIM13, PTPDC1, GRIN3B, STT3B, CTC-487M23.8, SPRY4, E2F8, C6orf141, AC097713.5,
SMG6, RXFP1, NCAPG, BRD7, EIPR1, HMGB1P4, RBBP6, ARMH3, RPL29P2, DORIP1, AP000687.1, TMEM237, TAS2R4, NDST4, USP1, AGXT, RAB28P5, SLC25A10, ZNF787, ACER3, GABRQ, RAD1, E2F1, CLCF1, BLOC1S5,
PTBP1, C1orf198, TCF15, CTC-493P15.2, TMEM167B, CLEC12B, RPL23AP23, RPS29P6, ARHGAP42P5, RP11-106J23.1, CCNG2, ATRIP, MAD2L1, BMPR1A, RP11-791G16.2, IFT74, METTL13, CASK, G2E3, BUB1B, C5orf34, SPAG5, RSL24D1, SSRP1, RPL5P29,
MYL12AP1, TMEM243, ASXL1, ZMIZ2, HIRIP3, DEPDC1B, H3P36, EFEMP1, RPS27AP2, RPL21P129, PLOD3, HMMR, TOPBP1, DEK, UBE2V1P1, TMEM37, RP11-567M21.3, RPL17P26, JMJD6, MSH5, PAQR4, PHTF2, SHISA7, SLX9, H2BC19P

Transcription factor: ZNF384 (zinc finger protein 384)
